Organism: Mus musculus
Source: Gene Ontology annotations
Aspect: cellular component
Evidence codes: IBA biological aspect of ancestor

Genes annotated directly (2):
- Rrp7a (ribosomal RNA processing 7 homolog A): part of, IBA
- Nol6 (nucleolar protein family 6 (RNA-associated)): part of, IBA

GO term: UTP-C complex
A protein complex that forms a subcomplex of the 90S preribosome. In S. cerevisiae, it is composed of Rrp7p, Utp22p, Ckb1p, Cka1p, Ckb2p and Cka2p.
Identifier: GO:0034456
Synonyms: Rrp7p-containing subcomplex of 90S preribosome
Parent terms: is a nuclear protein-containing complex; part of nucleolus; part of 90S preribosome
